Organism: Bos taurus
Source: Gene Ontology annotations
Aspect: molecular function
Evidence codes: IBA biological aspect of ancestor; IEA electronic annotation

Genes annotated directly (1):
- DUSP10 (dual specificity phosphatase 10): enables, IBA; IEA

Genes annotated directly: enables, IBA (4):
- DUSP9 (dual specificity phosphatase 9)
- DUSP16 (dual specificity phosphatase 16)
- DUSP8 (dual specificity phosphatase 8)
- DUSP6 (dual specificity phosphatase 6)

GO term: protein tyrosine/threonine phosphatase activity
Catalysis of the reactions: protein threonine phosphate + H2O = protein threonine + phosphate; and protein tyrosine phosphate + H2O = protein tyrosine + phosphate.
Identifier: GO:0008330
Parent terms: is a phosphoprotein phosphatase activity
